# NFYA_ENCODE

Organism: Homo sapiens
Source: Enrichr library ENCODE and ChEA Consensus TFs from ChIP-X
Set type: target genes near binding peaks of a transcription factor in ChIP experiments

Genes (2250):
ENSA MAP4 ASB7 SLC1A5 RFX5 RBX1 MYH10 CD46 RPLP2 H2AC15 SRSF3 HNRNPC SFXN2 CREB3L3 HP1BP3 METTL13 HMGB1 ESCO2 LNX2 MIS12 TOX4 R3HDM1 H2AC17 SMTN JPT2
HSD17B12 SPRYD3 ACTN1 RNF5P1 TSPYL2 LCMT1 ZNF253 TOB2 MED21 KIF20A SEPHS2 H2BC14 MAP3K3 RBM27 PCNT ARF4 UQCRC2 HNRNPA1P10 SNORD59A GPR108 CASP2 CCP110 MAPKAPK3 CYLD H2BC26
PRKAR1A TBC1D22B XRCC3 TCEANC2 EDF1 TANGO2 KLK11 EPM2AIP1 SLC25A17 AKAP8 CALU NFE2L1 HMG20B SEC23B KCNK1 TPD52L2 TNPO2 TMEM205 SEMA6C PLEKHH3 IP6K1 TMEM161A MDC1 G3BP1 SRPRA
H2AC25 EHD4 ANKRD54 WAPL SLC30A6 KIF22 MANF SETD5 COQ10B CCT6A ANO10 CENPQ CCDC51 MVK MIR4754 NUP93 HNRNPH2 ENO1 MTHFD2 TMEM245 CEP20 RBM15 SIVA1 CAMKK1 BORA
GM2A RBM42 TMEM192 BCAS3 BORCS6 NOL6 MPV17L2 MCM5 DBT TCTA SREBF2 LTBP4 LTN1 RPL36AL ESPL1 HEXIM2 ZWINT MIGA2 MBD4 PMS2P1 METTL27 MRTFA GTF2E1 CKAP2L USP22
ARL5C MAVS RECQL STAG3L4 ZNF597 CCDC61 BBX ADAM9 CHAC1 H2BC9 TPRG1L DDIT3 B2M WDR62 CCNA2 CCT6A2P ID1 GTSE1-DT ADD1 TICRR ANKRD34A GSK3B VRK3 PLAG1 ABHD8
NUP88 BRK1 KCTD7 EIF2B2 SETD1B MYH9 CENPL CEP85 ZNF622 LRIF1 EBP PHETA1 FHIP1B KHSRP MAGT1 RUMY2 GTPBP2 CDR2 ARMC6 THAP8 ZNF436-AS1 TXNIP RNU6ATAC UBE2F-SCLY DCAKD
BCKDHB GBA1LP RNF20 RERE LZIC PTMA RNF13 SAXO6 AFG2B CCDC25 ZNF195 TOP2B NUFIP2 GBA1 SNORA84 MIR210HG PPP1R3F RFX1 YPEL1 IFT27 PRC1 LOC646626 LOC283194 MXD4 TP53BP1
MAP3K11 HNRNPA0 TTLL11 TLE3 EMC7 KMT2E ACAD10 RAD51B TTF2 UBALD2 TFDP2 USP16 ARHGAP19 VIRMA COX14 ATP6AP1 EML2 ARMC1 MR1 GINS1 STT3A TTC41P COTL1 TFB2M PPFIA3
ZNF273 GPR137 MRPL4 LRCH4 LYRM7 ZSCAN32 CHCHD6 NUP62CL GPR180 MIR3655 CCNG1 HTT-AS ADAM10 HDAC6 IP6K2 TSPYL1 MOSPD3 ATP5F1B ZNF441 SERTAD3 EVI5L PCNX3 TECPR1 NAP1L4 POLD2
SYNGR4 H3C4 SUOX GPX4 NRXN2 RTTN USF3 MXD1 BRCA1 QPCTL ERAP1 E2F1 NF2 CNNM3 CDK13 H2BC11 BIVM DBP DCBLD2 PIP5KL1 ACLY MPZL1 HEMK1 KCTD9 ZSCAN31
TRAFD1 SUZ12 GMPPB PARP3 HSPA13 OS9 LENG1 GLRX5 FRYL DKC1 CRYZL1 H3C10 CNPY3 FBXO8 H2AC16 WBP1 TUT1 STIP1 NUDT13 CCDC102A RUVBL2 SELENOF C19orf73 CENPA TAF8
ZSWIM1 PARPBP COQ6 SFXN3 DCUN1D4 HAGH FBXO24 SNORD61 BUD23 POGLUT2 SDF2L1 CD74 PGAP2 NUDT16 XIST NUP43 CCNYL1 PABPN1 PIH1D1 BLOC1S3 ZNF552 CEP41 CSKMT ALG11 FICD
C12orf57 BRWD1 SLC26A2 ESS2 HMBS KLHL24 PPM1K THAP9 MRPL37 MIR210 CREB3L4 DCAF4 PSMA3 TTC23 TNFAIP8 BICRA DDX24 NUP42 FKBPL SNRPG KDM3A HINFP DDX56 DDA1 PDCD11
TMEM167A ACSM3 USP5 MRPL28 FNIP1 UBAP2 FH ISCA2 CCDC66 NUP98 ZNF675 MBOAT2 AKTIP H4C1 KAT7 TERF1 CCNG2 BET1 KMT5C NDUFAF2 PSMC3IP POLR2K ZNF449 TTC9C FASTKD3
NFATC2IP PROSER3 CNOT6 MTMR12 NDUFV3 LZTFL1 RAB2B TUBGCP6 YY1 SSR3 GFPT1 EXOC4 FLII CNOT1 LAPTM5 PEDS1 COPG2 ZFP91 HSCB DMXL1 SYVN1 PRKCSH PCNA-AS1 KIF18A ZNF805
FMNL3 DNAAF3 EFNB2 CHAF1A ZCCHC17 ANKRD27 RPN2 DSE FYN ZNF862 LANCL1 HMMR DERL2 XAB2 ZNF213 ATRIP ID2 TPST1 YBX1 CBX5 UQCC5 RBM4 ZSWIM4 TDRD3 MIR1238
ZMYND8 TATDN2 CEBPG DDX50 BCL10 MED8 ADRM1 COPS3 GLO1 DCTPP1 ZNF44 ZMYM2 DNAJC14 STARD9 SMAD2 FLJ30679 RFX2 MAPK7 TCP1 CALM2 CLSPN SCAI SAMTOR ABCF2 MLLT1
KIF1B EFCAB12 SEC61G KIF24 RPS6KA5 SFR1 UBR5 RBBP4 APOC1P1 TOMM70 SMG1 HNRNPK ZNF440 NUCLEOLIN FLACC1 DNAJB11 LMAN2L NASP NUDT19 ENTPD7 RAB5B TMCC2 CRY2 PYCR1 ZNF688
ARL2BP DDX41 KATNB1 PHF20L1 TMEM67 PTCD3 SPC25 BPGM HMGCR C12orf60 CREB3L2 TXNL4B SMG7-AS1 DNAJB9 ZNF20 CEP68 AIP ORC6 DNAL4 STARD3NL UXT PIF1 SLC68A1 ING1 TMPO
ECSIT SLC33A1 SKA2 ZNF627 WTAP KIFBP DNAJC3 FAM162A WIPI1 CYB5B MED19 TSPAN3 PCCB NPC2 GID4 SLC2A6 PDZD7 FUT8 SPTLC2 H2AC14 EEIG1 MACO1 ETV5 CYSRT1 VAMP1
TRAPPC6A TPX2 LINC00265 TTC16 RRAGC C1GALT1C1 PXMP4 PSMC3 TUBB4B WDTC1 FOXN2 LIAS STX7 FBXO45 OIP5-AS1 CCNB2 PDE6D CEP192 VMAC EZH2 ZNF555 EEF1E1 TARS2 SRF MIR2110
E2F7 ROGDI PSME3IP1 MIEF2 QARS SPC24 INTS14 ZNF548 CSTF1 ZMAT2 HSPA5 PYCR3 MAP2K3 ANKRD39 CKS1B POLM MBNL2 MTMR4 CAND1 ZRANB3 GYS1 FOXK2 DCTN3 WDR53 PLA2G15
CDK2 TXLNA INSIG1 ZNF768 C11ORF48 LRRC56 IFT140 PAK4 CCDC134 DLX2 STAT2 SANBR TP53INP1 FKBP3 ZNF57 ODF2 CCDC28A SNORD104 PSMB3 TMEM183BP RANBP10 FAM120AOS SIRT2 ELOC TBCB
CPTP PPP2R5D PRMT5 GRPEL1 ATPAF2 FLAD1 TARBP2 M6PR CENPF CSE1L DCAF15 CDC25C FRG1 C2orf42 BRWD3 WASF2 VPS29 SCAF8 DLD CKAP5 RASSF7 MTOR ZNF791 HTT PPFIA1
CCDC32 NDUFS8 RPLP0 ANP32E COPE RNF181 POC1A MTHFD1 PIN1 DXO PJA2 OAZ1 PAF1 MYD88 SWSAP1 C22orf39 ARL16 BMAL1 ZKSCAN5 PLA2G6 NUFIP1 ENTPD3-AS1 CCND3 LAMTOR4 IFFO1
NUCB2 DNAAF6 MMUT NPHP4 LMLN CENPM ANKHD1 SIDT2 AP4B1 H2BC15 NDUFA11 DHCR24 ULK4 CDCA2 LOC339807 UBE2I ZNF775 F11R SLBP JPT1 LACTB2 MYBPC2 TLE6 OIP5 ZNRF2
PGRMC2 KLF6 CS ATRX ITSN1 CDC23 H1-4 TOMM40L IMP4 WDR45 SNX11 JMJD8 IMMP1L SNORA26 MAPKBP1 NCAPD3 ERV3-1 NEK2 THAP5 SOX4 SAPCD2 MNMIP1 SP1 DCXR CDK5R2
CLEC16A FBXO5 TES DPP3 PIGN SCAMP2 LOC100129518 PIP4P1 LOC554206 EDEM3 SAMD4B GGCT C1QTNF6 DHRS7B PTPN1 NARS1 SIX5 PCYOX1L AASDHPPT OSBPL3 SRSF6 ABCA7 PPM1B ZNF687 PCDH9
RPS19BP1 ZDHHC24 NCAPD2 AKAP13 SCARNA13 ERAL1 SBDSP1 PBX3 PPP6R3 FAM76A MSX1 INTS11 NFYC DHX38 IBA57 HDAC11 TRADD EFCAB11 HERPUD1 PITRM1 SPATC1L ZNF519 NBR1 ZNF211 TMEM143
TROAP PRPF31 PBXIP1 MIR3651 FANCM DIS3 RPL18A ZNF564 GLA PGK1 ATF6B TDG PDP2 MAP3K14 ATP5IF1 PHF14 XRCC4 PLIN3 GLTP MAP3K9 UCP2 XKR9 DPY19L3 DNAJC27 AIMP2
ZC3H6 GLUL SARNP KRABD5 BTN2A3P NAXD IGFLR1 H2BC8 HSP90B1 GDI2 DGCR8 PSMA5 KIAA0319L SLC25A19 CELSR3 FTL WRN CTTNBP2NL RHOQ ZDHHC12 MTFR2 KIF14 SPAG7 CCT7 TSACC
MTF1 LOC440600 WDR6 SHARPIN SNORD12 SNRPD2 ACAT2 RITA1 BTG1 UBE2F GOLPH3L MPRIP PSPH LAS1L ABCB8 STIL ACTR1B EPG5 PHF20 H2AC4 ZNF700 MARK3 RBM14 IMP3 BSDC1
CBX8 PRPSAP2 PRKDC GNAI2 REEP6 MSTO1 PACSIN2 CROT MIR638 SP2 DNAJB5 TMEM59 BEST1 DIP2A SEC11A HSPH1 PPIA OXSR1 TULP2 GPALPP1 DCP2 EEF1E1-BLOC1S5 AGBL5 PMEL EEFSEC
MIR130B LMBR1L IARS1 RALB SLC25A42 QRSL1 NAIF1 PHB1 MLEC RPL27 JMJD6 MIR3153 TRIM24 DCAF7 SIN3A INTS4 CDS2 RAB39A FBH1 RMI2 GDAP2 ACO2 GLCE SCYL3 ATP2A1
ZC3H7A PMF1-BGLAP TIMM17A PHTF2 CHLSN GET4 CDKN3 PER3 GCDH TOMM40 ARL6IP6 RIMOC1 SNRNP25 PIK3IP1 AIRIM FAR1 CREBRF VPS4B ZNF678 CPS1 METTL23 PNKD HSD17B10 KLF13 STAG3
TMEM198B RRBP1 TAF6L NONO NET1 ATF2 GTF3C5 GADD45A PBX4 FGD6 ITPKC SNORD12B CHKA ZNF443 PRR12 RPS5 ANKS3 ALKBH5 PIM2 GRK6 PFN4 CYTH2 TUSC2 AMER1 RABL3
ABL1 NAA60 KLF10 DYNLRB1 TARS1 ANKRD11 AEN SRP9 TTLL5 FBXL8 DCLRE1B CDK5RAP3 MAEA TRIM45 ELAC2 ARL13B MORF4L2 WBP1L LGALS1 RPL13AP5 NBR2 PRCP TMX2-CTNND1 SUN2 SHKBP1
LIX1L PPP2R1A MEX3C PDIA6 XRRA1 RPA2 PIGS NSDHL DUSP7 CEP131 RBM14-RBM4 LMO4 TMTC4 JUN PTP4A1 YPEL2 C4orf33 ZNF526 ZDHHC16 DCLRE1C ZNF789 HJURP SCLT1 MIA3 MIER1
DDX5 CHD6 PMF1 H2AZ1 NEMP1 MFSD12 SRRM1 ZNF77 LGMN WHAMM EXOSC1 UNG RAB4B-EGLN2 SMARCA2 TMEM183A PAAF1 GATD3 OSBP LRRC8B SFXN5 USP14 TYW1 RBM10 LOC256880 OLMALINC
TSPAN31 TBCCD1 KMT5A ABTB2 VCP HAPSTR1 PKP4 SPTY2D1 RAB4B MIR22HG TMEM184C BBS12 ACBD7 ISOC2 ALG12 PTPDC1 DCTN5 RER1 MTRFR CCDC186 PPP2R5E MIR3193 CCDC159 STAT1 MAP3K12
SCAND2P STK40 DIAPH3 YIPF4 ZNF143 ARID4B TSLIG3C TFPT MRPL47 MSANTD4 H2BC7 PARD6B CALM3 ACOT8 MCM7 SLC11A2 NSMCE1 ANKZF1 BTN2A2 PSAT1 TMEM126A TRIQK RECQL4 IL11RA GNAZ
RAD51AP1 H2AC12 OSBPL2 HYKK MECP2 CDK1 NR4A2 TMX2 C19orf44 NUDC NUDCD2 ARL6IP1 BBS10 CTNS FNBP4 ZC2HC1A PPFIBP1 PPWD1 MRPL18 METTL14 ARHGAP26 C5orf22 LSM1 EIF5 BUB1
ATP7B AZIN1 RNF151 ACSS2 MED24 RBM39 LAPTM4A SLC26A6 ZNF8 TSNAXIP1 RFWD3 RBL2 DICER1 CFAP20 TK1 HLTF CHCHD7 ZNF446 WDR81 MBIP PGP IL6ST FBXL17 DACT3 VEZT
RTRAF MZT1 TPRA1 ODAD3 SZT2 CNNM2 DICER1-AS1 POLD4 RAB40C MGAT2 LRRC20 KPNB1 HNRNPA3 CANX LOC100288069 NCOA2 PC PANK2 COPZ1 PCLAF NUDT18 SPCS3 WBP11 MIR4258 SCFD2
QTRT2 NCDN CETN2 MAPK9 TXLNG RSBN1L RRP9 CRELD1 ZNF738 TMED7 VRK1 RHPN1-AS1 H2AC13 E2F3 TRAF7 HNRNPLL FANCF TRIM35 UTP11 CDC20 THADA SNORA50C IFI27L1 BAK1 NDUFB5
IDI1 RAB11B PEX19 SNRPA IFT122 ZNF263 FAM221B MORC2 RTN4 ANP32A SGO1 EMD KDM4A NUDT2 TIGAR MIS18BP1 HIP1 CENPK PILRB PDIA4 H2AZ2 GLYR1 ST3GAL3 PRKACA LUC7L2
SLC25A35 ZNF776 METTL17 SERPINH1 UBN1 MCM3 ALDH6A1 TIGD3 ZCCHC14 CLUHP3 TULP3 MEF2D GET3 CALR PER2 QRICH1 SLC35B1 ZSCAN20 TOM1 HSF2 ALKBH7 MDH1 LETM2 MARCHF3 RCN2
ZDHHC5 DNAJC30 ORMDL2 VASH2 VCL BTN2A1 ZNF136 TMEM126B SLC27A1 HIGD1A KPNA2 ZNF91 DEXI LIN52 N4BP2 LOC100507217 DDX39A NCBP2 TP53TG1 ELP4 ESR2 ARRDC3 LMNTD2 FAM204A SAP30BP
STRA13 RPUSD3 GLS2 PET100 MTFR1 ETFA H2AC20 HOMEZ B9D2 MRE11 WDR5B OAT PIK3C3 TECR PKNOX1 KIF20B CTDSP2 DUSP19 ZNF343 GINS4 TINF2 KLHDC10 TRAF2 OTX1 CTNND1
POLRMT OGDH CBLB PHKG2 CENPU METTL9 WRAP73 SMIM7 FMC1 CDK19 ZNF691 CCT3 EIF4E PHF5A UBE2S COX6B1 H2BC13 ZNF584 TM2D2 STAT3 DHX34 ARHGAP19-SLIT1 B9D1 UBFD1 ETFDH
HACL2 FDPS NUP37 PRR14 PIGA DUSP23 SAP130 TIMM44 ETFB GIPC1 DCUN1D5 HNRNPAB IMMT SNRNP40 VMA22 RGS9BP SLF2 MEGF9 YWHAB NANOS1 STARD7 P4HB ANXA6 ELK1 SETD3
RALGPS1 LOC644656 TMA7 TMEM256 TENT5B RNF26 BACC1 ECE1 FAM76B CLTA C9orf85 PEX2 PPM1D SSBP3 MRPL51 CDCA3 MTO1 ZSWIM3 SARS2 TCTN2 ZNHIT3 SHCBP1 H2AX BFAR ETF1
GOLIM4 CEP57 MVD ATG9A PURG YJU2 SESN3 TRAPPC11 HIBADH RPL9 NHP2 STT3B IER5 TMEM9 ARL2 NDUFA6 WFS1 HDAC4 PTBP1 ZNF490 PIN4 CORO7 ZFYVE26 H3C2 TMEM160
PGD SUFU CBX1 HNRNPUL2-BSCL2 ZSCAN2 TMED7-TICAM2 ZNF419 XPO1 HERC3 ASPM KLF9 PSMA3-AS1 SLC2A12 LRRC45 TRIM5 MED29 PRADC1 MNX1 BAD HLA-E AFMID RSPRY1 POC5 EIF3F TCTN3
SLC39A3 PNRC1 TM7SF2 TPCN1 FAF1 PLK4 RC3H2 PAIP2B THAP1 ATXN3 SHPK POLR3A WDCP MIR639 ZNF799 ANKRD49 HACL1 BRD8 RND1 STPG1 WDR25 KCNAB2 HBP1 YPEL5 FOSB
RNF7 FKBP14 MCM10 ATP6V1E1 OTUB2 YWHAQ SOCS5 MED30 LRRC14 FGF22 METTL15 CHEK2 CNEP1R1 TMEM53 ANAPC15 MPHOSPH8 HMGN1 WWP1 PPIB TCF3 DCTN4 NEK7 DDIT4 FASN SLC25A28
APPL1 PPIL1 C2CD2L KBTBD3 CHD8 FAM111A SEMA4F ARRB2 AARS1 H2AC11 NCK1 MCCC2 ABHD2 CDKL5 H2BC12 MPND ZBTB21 FKBP8 HGS ACTL6A CDC45 FBXO11 KDM6A SCD DAPK3
DRC9 INPP5K MEAK7 UFD1 GOT1 SNORA6 DAZAP2 WBP2 DLG2 NR2C2 EIF2AK3 UHRF1 ATP5MK RBM48 MRPS12 LDB1 SLC19A2 ZNF695 ATF4 UBP1 MORN1 PRDX5 SS18L2 BCL2L11 KPNA4
MTRR ZBTB26 CEP152 BCL2L1 FAHD1 FZD2 RPUSD2 PTK2B H2AC8 TOB1 IPO11 PLEKHH2 RBM23 RAB5C CTNNBL1 PODNL1 HNRNPUL2 NFYB C12orf76 AURKB HOXB7 RAB40B SON ORC2 AGFG2
RAB3A GAS2L3 CDV3 KLF7 TIMM50 SC5D AP4M1 ZFAND4 MOSPD2 PPP1R7 SPATA24 CEP126 ZNF837 MIR3652 ALKBH3 COA4 RSPH1 APEH FAM117B CCNT1 ZNF101 TMEM97 DCAF11 HINT2 SPCS2
AKAP11 DEPDC1B HIF1A NAPA AURKA RHOA NUAK2 CORO7-PAM16 DNM2 IST1 GCAT ASF1B SHMT1 PIGB HS2ST1 ESYT1 ETV4 SLC41A1 TTBK2 MIR4471 CEP164 ABHD17B TRMT10B GLCCI1 PARS2
ARL4A SF1 PPME1 SETDB2 MYO1H WDR19 ZBTB7B ERG28 CCDC191 COQ7 MCM8 KGD4 RHPN1 PTRH1 ZNF324B LINS1 SLFN5 CCDC137 VPS35 EEA1 DPH2 PARP6 ZBTB5 DDX10 PLCG1
ERCC2 ZNF397 BRPF3 ZNF430 EIF1 MXD3 CCNF TSLIG1 DNAJC19 H3C7 NFKBIB TCERG1 ACAA1 HYCC1 ACAP2 ALDH16A1 SNRPF FAM161A ZBTB20 ALDH4A1 SPSB3 GPHN OPA3 LOC339874 TEDC1
HDAC1 H2AC7 YJU2B ZNF138 ABCA11P ZFAND2A MAT2B MPC1 RPS2 STOML2 CHCHD2 HMGCS1 DLGAP5 GPC2 BRAP BICD2 ITFG2 H1-5 LPXN HNRNPR PMS1 CNST SNORD49A RAD9A KLF5
MAGI3 NUBP2 MLH1 ZNF304 ERP44 FDFT1 FER RRM2 PNPO NUSAP1 SF3B2 PLPBP RAP2B CACTIN SLC38A10 PASK HRAS OXNAD1 ZNF431 ZNF714 COPS4 LRRC28 RBMX LETMD1 HES1
TCEANC MIR4781 ARL3 ARL2-SNX15 PWWP2A RPL13A GLS RAP2A LRRC8D OXLD1 UPRT SNORD60 AP3M2 NDUFB3 ELMO2 UGP2 OGFOD1 BRIP1 GMNN ERRFI1 C2CD3 TMEM8B LOC391322 DERL3 ADNP2
MIR301B DROSHA GBF1 UBE2T NLK PKM INCENP RNF34 PNPLA8 PAN2 TOR3A RPAIN PGBD4 COQ8B ROCK1P1 NUCKS1 ATXN2L APOLD1 LOC90246 DHX57 IBTK BAG4 ARID4A PCF11 PRDM10
PRMT1 MIR4449 MCM4 HNRNPA1 NMT1 LRP8 PHPT1 CPD EMC9 WDR89 POLR3K GALNT18 H2BC5 EIF4G2 ACYP1 CYB5R5 DHCR7 DTYMK SNORA64 DPF3 AP1AR RNF122 TRMT6 CCNE2 PSMB8
MAML1 ELMOD2 KAT6B MIR1908 WEE1 DERL1 ADGRF3 MROH8 ELOVL5 FANCB ADAD2 ENOX2 RHEB TDRKH POLR1D GATAD2B RDH11 SLC43A2 MAF1 LBR NDUFA2 DDIAS JUP LOC100129917 POLR3GL
SBDS SNORA57 SACM1L EBAG9 SENP2 PIBF1 MIR933 NADK2 CDC6 CALR3 RHOB INTS3 GTSE1 KLF11 ZBTB11 PQBP1 H2BC17 ARHGAP33 OTULINL CHP1 EFCAB6 TMEM91 ZNF574 POGZ GCSH
YEATS4 CCNK DDOST CCDC85C LOC148709 RECQL5 AP2A1 AKAP8L H3-3B LRIG2 CUTA VPS26B AAMP NCEH1 RAB8A IER5L HYCC2 HMGB3 TMEM94 PRR13 KATNIP RAD54L MSL3 CFAP36 SAP30L
DHODH MTHFSD IVNS1ABP DANCR SLC15A4 HSPA8 SCAMP3 ATP5F1E BABAM1 AK2 LPCAT3 RWDD4 BUB3 TIPE1 PIK3R3 RWDD1 TRIM68 TRMT112 HMGB2 NARF SPOUT1 GPR137C ATAD2 SUCLG2 LCA5
ARL15 ME2 STRIP2 STX5 PANK1 CABIN1 MSMO1 RTN4IP1 ZNF689 WDR59 ENO1-AS1 RPSA C16orf95 CDNF ORMDL1 COPS7A FOXO1 OARD1 SP4 FUT2BP PCNA HSPA14 OTUD5 TESK2 ANAPC5
SCLY UBALD1 OGG1 CCDC148 CACNA1G AMD1 FAM156A SLC25A36 TUG1 PYCR2 AGPAT1 CRY1 CENPI FDXR BAHD1 GDE1 SELENOI PMS2 UVRAG ZNF416 SNAP23 RARS2 TRAIP NUMB LMTK2
CYP2R1 KIF18B SRP19 ZFYVE21 CYCS MIR4479 TMEM165 CDCA8 SUGP2 ZNF107 DOLPP1 PCK2 APC2 SELENOO GOLT1B PRDM10-DT TXNDC16 DUSP10 INTS7 GGPS1 ERI3 GANAB H1-2 SEL1L TSPAN15
DCK ZBED5 PNRC2 PEF1 PRPF40A H2AC21 MON1B PNN TMED10 XBP1 CCNL2 ZNF823 UQCC3 CDC25A PLCL1 EPB41 MCM6 PSME2 TMEM170A CEP89 AP5Z1 SACK1D GOLGB1 PALB2 MTR
MORN4 TIMM17B C21orf58 GRN SRM RAB34 CEP44 HSPA1L ANGPTL5 TAF1 FAM120A MARCHF2 RCCD1 CAT VBP1 TYW1B ZMYM5 GNA12 EIF5A2 DTL MIR3175 USP1 ZNF92 CASP8AP2 LEMD3
CNBP STAMBP LOC100507462 SERTAD1 H2BC4 NFYA TFB1M PRR11 FRMD5 NUCB1 BTN3A2 SNHG10 DPH3 TMEM217 STXBP5 ORC3 MNT HDGFL2 MIR3143 RBM6 ATP5PD ZNF460 RAD9B PDXP TPP2
CADM2 SNORD42B CCNJ PEBP1 TDP1 FLJ21408 WDR3 NR1D1 MLYCD ZFP91-CNTF TMEM120A GMEB1 FAM32A NEU1 DNAAF8 MED13 CIT LOC100507373 TTK H2AC6 PPOX SLC16A1 PDCD4 CKAP2 RPL23A
NIPAL3 ANKHD1-EIF4EBP3 GSTT1 ARFGAP2 BRMS1L EIF4A1 SF3B5 ALKBH6 ERICH1 CRELD2 SPRING1 SMDT1 ACTN3 GALT ARAF ARMH1 PHF1 CETN4P TYK2 YIF1A RNF44 KDM4B ZBTB3 LSM4 PDCD10
NABP2 MIX23 GART SFPQ KLHL25 AGPAT5 ATP6AP2 CDK16 NFIA SLC25A38 PIMREG PCSK4 ZDHHC13 SLC25A25 LOC344967 INVS POLR1A HNRNPUL1 TMEM60 DDX49 DHTKD1 NGDN SH3GL1 MATCAP1 HYOU1
DARS2 OTUD6B POLR2I HEXIM1 TEPSIN KANK3 TNKS TMEM256-PLSCR3 PPP1R3B RNF6 MCCC1 MED7 ACTMAP TRIM32 PSMD4 PEDS1-UBE2V1 RPN1 ZNF473 NMNAT1 VPS37C NDUFAF8 GATAD2A SLC39A1 COQ8A ZNF785
HCG25 MIR4442 DMAC2 BTD SERPINI1 ZNF436 ZNF680 CISH SORT1 ATF7 NT5DC2 NR3C2 PTPN4 ATP5MC1 ARVCF STARD5 WARS1 ZNF17 SSX2IP CCDC12 RMI1 LINC00471 ICAM5 FAAP24 H3C1
PIP5K1A SUV39H1 EXPH5 SUN1 ZNF367 RCL1 RBL1 ARID3B GTF3C1 ZNF669 H2BC21 SLC35D4 IK TOM1L2 SP3 SLC2A8 SNHG29 SNORA78 CAMTA1 LOC730101 SHC1 PDK2 LENG8 ZDHHC9 NUDT21
PEX1 SMG7 ZNF749 PRPF8 SNHG9 MRPS30 SUCO MSH2 TLE4 SRSF8 FCHO1 FLYWCH2 KCTD2 ZSWIM8 NDUFB11 HSPB6 SAT2 RELCH DDX54 BNIP3L ACTB NXT1 CCNB1IP1 HABP4 TRIM4
TNRC6B PPP2R5A ZNF774 RNF31 ERCC8 COX8A CFAP43 TMBIM6 TOP2A MAN1A1 HAUS7 TBC1D10B IDH3G PLEKHA8 FHOD1 C4orf46 ZNF100 RNFT2 RUVBL1 NRDC CTPS1 PDCL TMEM45A PMS2P4 CHCHD3
L3MBTL2 ZNF586 MIR658 SLC25A3 MYC ZNF174 ILF2 CEP95 FERRY3 KIF23 XRCC1 LIN37 CETN3 MORN2 PER1 EXD1 EARS2 ZNF830 DRC3 SOD1 SLC25A37 BAZ1B MAD2L1BP CRKL DNAJC27-AS1
POP5 BTN3A1 BLM LNP1 CNOT3 MTURN CCNB1 CCT6B PDHA1 TPRKB PABIR2 WDPCP NUDT16L1 KANSL2 LOC148413 SYNGAP1 ACTR2 SNRNP48 FOXRED1 TPRN SNORD49B DYRK1B LMAN2 CDKN2D FAM161B
HYI MAPRE1 PI4K2A SND1 GTPBP1 SSR4 CDK2AP2 ANKRD16 CTH ARHGDIG CKS2 ACTR1A MIR4726 HMGN3 LRIG1 RP2 TBC1D31 CAB39L DNAI4 MMAB TFCP2 TMEM38A MIIP DRC10 ZNF267
